# Peptidase family m67 (M67)

Organism: Drosophila melanogaster
Source: FlyBase gene groups

M67 non-peptidase homologs (M67-NPH) (3):
- Rpn8 (Regulatory particle non-ATPase 8)
- CSN6 (COP9 signalosome subunit 6)
- Prp8 (pre-mRNA processing factor 8)

Jamm deubiquitinases (JAMM-DUB) (6):
- CG2224 (uncharacterized protein)
- CG4751 (uncharacterized protein)
- eIF3f1 (eukaryotic translation initiation factor 3 subunit f1)
- eIF3f2 (eukaryotic translation initiation factor 3 subunit f2)
- eIF3h (eukaryotic translation initiation factor 3 subunit h)
- Rpn11 (Regulatory particle non-ATPase 11)

Identifier: FBgg0001527
Child terms with annotated genes: M67 non-peptidase homologs (M67-NPH) (3); Jamm deubiquitinases (JAMM-DUB) (6)
